# SUMOylation Of SUMOylation Proteins R-HSA-4085377

Organism: Homo sapiens
Source: Enrichr library Reactome 2022
Set type: genes taking part in a curated pathway
Resource: https://reactome.org/download-data

Genes (35):
- AAAS (aladin WD repeat nucleoporin)
- NDC1 (NDC1 transmembrane nucleoporin)
- NUP107 (nucleoporin 107)
- NUP133 (nucleoporin 133)
- NUP153 (nucleoporin 153)
- NUP155 (nucleoporin 155)
- NUP160 (nucleoporin 160)
- NUP188 (nucleoporin 188)
- NUP205 (nucleoporin 205)
- NUP210 (nucleoporin 210)
- NUP214 (nucleoporin 214)
- NUP35 (nucleoporin 35)
- NUP37 (nucleoporin 37)
- NUP42 (nucleoporin 42)
- NUP43 (nucleoporin 43)
- NUP50 (nucleoporin 50)
- NUP54 (nucleoporin 54)
- NUP58 (nucleoporin 58)
- NUP62 (nucleoporin 62)
- NUP85 (nucleoporin 85)
- NUP88 (nucleoporin 88)
- NUP93 (nucleoporin 93)
- NUP98 (nucleoporin 98 and 96 precursor)
- PIAS4 (protein inhibitor of activated STAT 4)
- POM121 (POM121 transmembrane nucleoporin)
- POM121C (POM121 transmembrane nucleoporin C)
- RANBP2 (RAN binding protein 2)
- RNASE7 (ribonuclease A family member 7)
- SEC13 (SEC13 homolog, nuclear pore and COPII component)
- SEH1L (SEH1 like nucleoporin)
- SUMO1 (small ubiquitin like modifier 1)
- SUMO2 (small ubiquitin like modifier 2)
- TOPORS (TOP1 binding arginine/serine rich protein, E3 ubiquitin ligase)
- TPR (translocated promoter region, nuclear basket protein)
- UBE2I (ubiquitin conjugating enzyme E2 I)
